# regulation of calcium-mediated signaling (GO:0050848)

Organism: Mus musculus
Source: miEAA, GO Annotations indirect mature

microRNAs (14):
mmu-miR-344d-3p, mmu-miR-1912-3p, mmu-miR-7b-5p, mmu-miR-1a-3p, mmu-miR-132-3p, mmu-miR-9-5p, mmu-miR-410-3p, mmu-miR-10a-5p, mmu-miR-10b-5p, mmu-miR-124-3p, mmu-miR-1953, mmu-miR-344e-3p, mmu-miR-874-3p, mmu-miR-136-5p
